microRNA set: HCFC1
Species: Homo sapiens
Database: miEAA, TransmiR Transcription factors precursor

microRNAs (428):
hsa-let-7i hsa-mir-10392 hsa-mir-10394 hsa-mir-10395 hsa-mir-10396a hsa-mir-10397 hsa-mir-10398 hsa-mir-103a-1 hsa-mir-106b hsa-mir-1180 hsa-mir-1181 hsa-mir-1183 hsa-mir-1184-1 hsa-mir-12119 hsa-mir-12122 hsa-mir-12126 hsa-mir-12130 hsa-mir-12136 hsa-mir-1226 hsa-mir-1227 hsa-mir-1233-2 hsa-mir-1234 hsa-mir-1236 hsa-mir-1244-1 hsa-mir-1248
hsa-mir-1255b-2 hsa-mir-1267 hsa-mir-1271 hsa-mir-1273c hsa-mir-1278 hsa-mir-128-1 hsa-mir-1285-1 hsa-mir-1288 hsa-mir-1289-1 hsa-mir-1294 hsa-mir-1302-10 hsa-mir-1302-11 hsa-mir-1302-2 hsa-mir-1302-3 hsa-mir-1304 hsa-mir-1306 hsa-mir-1307 hsa-mir-1322 hsa-mir-1343 hsa-mir-140 hsa-mir-146b hsa-mir-1470 hsa-mir-148a hsa-mir-148b hsa-mir-153-1
hsa-mir-1537 hsa-mir-1538 hsa-mir-1539 hsa-mir-15b hsa-mir-16-2 hsa-mir-17 hsa-mir-1825 hsa-mir-1843 hsa-mir-186 hsa-mir-18a hsa-mir-1908 hsa-mir-1909 hsa-mir-191 hsa-mir-1914 hsa-mir-19a hsa-mir-19b-1 hsa-mir-20a hsa-mir-21 hsa-mir-2116 hsa-mir-219a-1 hsa-mir-22 hsa-mir-2277 hsa-mir-2278 hsa-mir-23b hsa-mir-24-1
hsa-mir-2467 hsa-mir-25 hsa-mir-27b hsa-mir-2861 hsa-mir-2909 hsa-mir-3064 hsa-mir-30c-1 hsa-mir-30e hsa-mir-3115 hsa-mir-3121 hsa-mir-3122 hsa-mir-3124 hsa-mir-3126 hsa-mir-3128 hsa-mir-3130-2 hsa-mir-3136 hsa-mir-3139 hsa-mir-3140 hsa-mir-3143 hsa-mir-3146 hsa-mir-3147 hsa-mir-3150a hsa-mir-3153 hsa-mir-3157 hsa-mir-3158-1
hsa-mir-3160-1 hsa-mir-3162 hsa-mir-3165 hsa-mir-3175 hsa-mir-3176 hsa-mir-3177 hsa-mir-3179-1 hsa-mir-3179-4 hsa-mir-3181 hsa-mir-3184 hsa-mir-3188 hsa-mir-3189 hsa-mir-3192 hsa-mir-3198-2 hsa-mir-3199-2 hsa-mir-32 hsa-mir-3202-1 hsa-mir-320a hsa-mir-320b-2 hsa-mir-324 hsa-mir-339 hsa-mir-3609 hsa-mir-361 hsa-mir-3610 hsa-mir-3611
hsa-mir-3618 hsa-mir-3620 hsa-mir-3648-2 hsa-mir-3651 hsa-mir-3652 hsa-mir-3654 hsa-mir-3655 hsa-mir-3661 hsa-mir-3662 hsa-mir-3667 hsa-mir-3677 hsa-mir-3684 hsa-mir-3691 hsa-mir-3692 hsa-mir-3912 hsa-mir-3917 hsa-mir-3928 hsa-mir-3939 hsa-mir-3941 hsa-mir-3942 hsa-mir-3960 hsa-mir-423 hsa-mir-425 hsa-mir-4255 hsa-mir-4258
hsa-mir-4263 hsa-mir-4292 hsa-mir-4295 hsa-mir-4326 hsa-mir-4422 hsa-mir-4433b hsa-mir-4434 hsa-mir-4440 hsa-mir-4441 hsa-mir-4444-1 hsa-mir-4448 hsa-mir-4453 hsa-mir-4467 hsa-mir-4471 hsa-mir-4479 hsa-mir-4482 hsa-mir-4485 hsa-mir-4498 hsa-mir-4503 hsa-mir-4508 hsa-mir-4511 hsa-mir-4512 hsa-mir-4515 hsa-mir-4517 hsa-mir-4519
hsa-mir-4520-2 hsa-mir-4523 hsa-mir-4534 hsa-mir-4638 hsa-mir-4644 hsa-mir-4646 hsa-mir-4647 hsa-mir-4651 hsa-mir-4655 hsa-mir-4657 hsa-mir-4658 hsa-mir-4659a hsa-mir-4660 hsa-mir-4663 hsa-mir-4664 hsa-mir-4665 hsa-mir-4666a hsa-mir-4667 hsa-mir-4677 hsa-mir-4681 hsa-mir-4685 hsa-mir-4688 hsa-mir-4690 hsa-mir-4691 hsa-mir-4706
hsa-mir-4712 hsa-mir-4716 hsa-mir-4720 hsa-mir-4721 hsa-mir-4723 hsa-mir-4727 hsa-mir-4728 hsa-mir-4730 hsa-mir-4738 hsa-mir-4742 hsa-mir-4743 hsa-mir-4744 hsa-mir-4745 hsa-mir-4748 hsa-mir-4749 hsa-mir-4750 hsa-mir-4751 hsa-mir-4753 hsa-mir-4754 hsa-mir-4761 hsa-mir-4765 hsa-mir-4771-2 hsa-mir-4779 hsa-mir-4781 hsa-mir-4782
hsa-mir-4784 hsa-mir-4786 hsa-mir-4793 hsa-mir-4795 hsa-mir-4804 hsa-mir-484 hsa-mir-4999 hsa-mir-5001 hsa-mir-5004 hsa-mir-5006 hsa-mir-5009 hsa-mir-5047 hsa-mir-505 hsa-mir-5087 hsa-mir-5089 hsa-mir-5090 hsa-mir-5091 hsa-mir-5094 hsa-mir-5187 hsa-mir-5188 hsa-mir-544b hsa-mir-548a-3 hsa-mir-548al hsa-mir-548ar hsa-mir-548aw
hsa-mir-548bb hsa-mir-548e hsa-mir-548f-3 hsa-mir-548k hsa-mir-548o-2 hsa-mir-548u hsa-mir-553 hsa-mir-555 hsa-mir-558 hsa-mir-5581 hsa-mir-5582 hsa-mir-5584 hsa-mir-5585 hsa-mir-5587 hsa-mir-562 hsa-mir-564 hsa-mir-5692c-2 hsa-mir-5695 hsa-mir-5697 hsa-mir-5703 hsa-mir-5706 hsa-mir-5787 hsa-mir-579 hsa-mir-580 hsa-mir-586
hsa-mir-588 hsa-mir-589 hsa-mir-590 hsa-mir-593 hsa-mir-597 hsa-mir-601 hsa-mir-6070 hsa-mir-6077 hsa-mir-6079 hsa-mir-6081 hsa-mir-609 hsa-mir-611 hsa-mir-6125 hsa-mir-6133 hsa-mir-623 hsa-mir-627 hsa-mir-628 hsa-mir-630 hsa-mir-632 hsa-mir-636 hsa-mir-637 hsa-mir-638 hsa-mir-641 hsa-mir-644a hsa-mir-647
hsa-mir-6501 hsa-mir-6504 hsa-mir-6505 hsa-mir-6506 hsa-mir-6508 hsa-mir-6512 hsa-mir-6514 hsa-mir-6515 hsa-mir-6516 hsa-mir-658 hsa-mir-659 hsa-mir-663a hsa-mir-664a hsa-mir-671 hsa-mir-6719 hsa-mir-6733 hsa-mir-6735 hsa-mir-6739 hsa-mir-6740 hsa-mir-6741 hsa-mir-6743 hsa-mir-6747 hsa-mir-6748 hsa-mir-6749 hsa-mir-6750
hsa-mir-6751 hsa-mir-6752 hsa-mir-6755 hsa-mir-6758 hsa-mir-6759 hsa-mir-6764 hsa-mir-6766 hsa-mir-6769a hsa-mir-6776 hsa-mir-6780b hsa-mir-6781 hsa-mir-6783 hsa-mir-6785 hsa-mir-6786 hsa-mir-6789 hsa-mir-6790 hsa-mir-6791 hsa-mir-6793 hsa-mir-6796 hsa-mir-6797 hsa-mir-6798 hsa-mir-6800 hsa-mir-6801 hsa-mir-6802 hsa-mir-6803
hsa-mir-6804 hsa-mir-6805 hsa-mir-6806 hsa-mir-6810 hsa-mir-6812 hsa-mir-6816 hsa-mir-6820 hsa-mir-6822 hsa-mir-6826 hsa-mir-6831 hsa-mir-6832 hsa-mir-6834 hsa-mir-6837 hsa-mir-6840 hsa-mir-6842 hsa-mir-6844 hsa-mir-6847 hsa-mir-6848 hsa-mir-6849 hsa-mir-6850 hsa-mir-6851 hsa-mir-6852 hsa-mir-6853 hsa-mir-6854 hsa-mir-6855
hsa-mir-6856 hsa-mir-6857 hsa-mir-6859-1 hsa-mir-6859-3 hsa-mir-6861 hsa-mir-6862-1 hsa-mir-6862-2 hsa-mir-6864 hsa-mir-6865 hsa-mir-6866 hsa-mir-6868 hsa-mir-6869 hsa-mir-6873 hsa-mir-6874 hsa-mir-6877 hsa-mir-6878 hsa-mir-6884 hsa-mir-6885 hsa-mir-6889 hsa-mir-6890 hsa-mir-6894 hsa-mir-6895 hsa-mir-7-1 hsa-mir-7-3 hsa-mir-7108
hsa-mir-7109 hsa-mir-7110 hsa-mir-7111 hsa-mir-7112 hsa-mir-7113 hsa-mir-7150 hsa-mir-7161 hsa-mir-761 hsa-mir-762 hsa-mir-7705 hsa-mir-7851 hsa-mir-7854 hsa-mir-7974 hsa-mir-8055 hsa-mir-8072 hsa-mir-8075 hsa-mir-8077 hsa-mir-877 hsa-mir-922 hsa-mir-92a-1 hsa-mir-93 hsa-mir-933 hsa-mir-935 hsa-mir-937 hsa-mir-939
hsa-mir-940 hsa-mir-943 hsa-mir-95
